Phenotype: abnormal cranial foramen morphology
Species: Mus musculus
Database: Mouse Genome Informatics, Mammalian Phenotype annotations of single-gene genotypes
Description: any structural anomaly of any of the openings or orifices (foramina) in the skull through which cranial nerves, arteries, veins and other structures pass into and out of the cranium
Identifier: MP:0030310
Synonyms: abnormal cranial foramina morphology; abnormal skull foramen morphology; abnormal skull foramina morphology
Parent terms: is a abnormal cranium morphology
Child terms with annotated genes: abnormal internal auditory canal morphology (1); abnormal oval window morphology (5); abnormal round window morphology (6); abnormal optic canal morphology (5); abnormal foramen magnum morphology (8); abnormal hypoglossal canal morphology (10); abnormal mandibular canal morphology (1); abnormal mandibular foramen morphology (1); abnormal mental foramen morphology (2); abnormal foramen rotundum morphology (1); abnormal cranial foramen ovale morphology (1)

Genes whose perturbation gives this phenotype (1):
- Ank (progressive ankylosis): Ank<tm1.1Ejr>/Ank<tm1.1Ejr> PMID:19257826

Further genes annotated to more specific terms (34):
- Ltap1 (lipid transport auxiliary protein 1)
- Fign (fidgetin)
- Fgfr3 (fibroblast growth factor receptor 3)
- Pth1r (parathyroid hormone 1 receptor)
- Fgfrl1 (fibroblast growth factor receptor-like 1)
- Tbx15 (T-box 15)
- Foxf2 (forkhead box F2)
- Fgfr1 (fibroblast growth factor receptor 1)
- Tmem53 (transmembrane protein 53)
- Enpp1 (ectonucleotide pyrophosphatase/phosphodiesterase 1)
- Tnfsf11 (tumor necrosis factor (ligand) superfamily, member 11)
- H13 (histocompatibility 13)
- Rarg (retinoic acid receptor, gamma)
- Crsl
- Chtop (chromatin target of PRMT1)
- Actn4 (actinin alpha 4)
- Rarb (retinoic acid receptor, beta)
- Nsun2 (NOL1/NOP2/Sun domain family member 2)
- Idua (iduronidase, alpha-L)
- Ltbp3 (latent transforming growth factor beta binding protein 3)
- Foxc1 (forkhead box C1)
- Pax8 (paired box 8)
- Pbx1 (pre B cell leukemia homeobox 1)
- Rpl38 (ribosomal protein L38)
- Chd7 (chromodomain helicase DNA binding protein 7)
- Gas1 (growth arrest specific 1)
- Prrc2b (proline-rich coiled-coil 2B)
- Ostm1 (osteopetrosis associated transmembrane protein 1)
- Hoxa2 (homeobox A2)
- D930028M14Rik (RIKEN cDNA D930028M14 gene)
- Mn1 (Mn1 proto-oncogene, transcriptional regulator)
- Pou3f4 (POU domain, class 3, transcription factor 4)
- Dbn1 (drebrin 1)
- Sh3pxd2a (SH3 and PX domains 2A)
